# autosomal recessive limb-girdle muscular dystrophy type 2F

Organism: Rattus norvegicus
Source: Alliance of Genome Resources disease annotations
Evidence codes: IEA electronic annotation

An autosomal recessive limb-girdle muscular dystrophy that has material basis in mutation in the sarcoglycan-delta gene (SGCD).

Associated genes (1):
- Sgcd (sarcoglycan, delta): implicated via orthology, IEA based on SGCD (Hsa), Sgcd (Mmu)

Identifier: DOID:0110280
Synonyms: autosomal recessive limb-girdle muscular dystrophy 6; DELTA-SARCOGLYCANOPATHY; LGMD2F; LGMDR6; limb-girdle muscular dystrophy 2F; limb-girdle muscular dystrophy due to delta-sarcoglycan deficiency
Parent terms: is a autosomal recessive limb-girdle muscular dystrophy
